# ONECUT2 (one cut homeobox 2)

Organism: Homo sapiens
Source: ChEA3 tissue library, fibroblast
Content: genes co-expressed with the factor in samples of this tissue

Co-expressed genes (300):
OR8B5P, CTD-2062F14.2, CACNA1E, DOK2, AMER3, FOXB1, AC083899.1, LMO3, SKIDA1, LYPD4, ASGR1, EMX2, ELAVL3, SLC25A48, RP5-928E24.4, PAK5, POU2F3, MTHFD2P1, LGI1, ABC7-42418200C9.1, ZNF688, EMCN, SENP2, CICP27, RPS3AP46,
NOVA1, NOS1AP, FAM110D, MSX1, ATP8A2, DSTNP1, PCDH17, RHD, ITGAX, MDGA2, RP11-503N18.5, GPR35, ANO5, ZNF578, MPZL3, ALG14, PPIL6, CDKL1, RND1, GPLD1, CFAP157, CRB1, CCDC170, GAN, DPP6,
FAR2P1, FGF18, C16orf54, FMR1, CELF5, MIR9-1HG, SHISA9, NOL4, TCEANC, EFR3B, STK31, SAMD12, HNF1B, LRRC4C, CELF4, OPRK1, AFMID, ZNF66, ZNF285, GRIA4, TIMM50, SULT1A1, RP11-334E6.2, PPP1R9A, ADAMTS18,
GCM1, NIFKP4, SCUBE1, RIPPLY3, KB-1980E6.2, PPIAL4G, GRM3, DCUN1D3, SFI1, RP1-296G17.3, DLX6, RND2, PEAK3, HINT3, LRRC63, ADRB1, FUT2, DAW1, CD3G, RP11-113I24.1, FBXL17, IL5RA, CSPG5, HMGN1P14, PCDHB1,
BCDIN3D, PPM1N, RP11-638L3.4, SYT12, SLC26A4, PTGIR, VAMP2, LRRC37A, MON1B, KLF15, AC092638.2, AICDA, STRIP2, USF1, SLITRK4, KHDRBS2, HTATSF1P1, RP5-994D16.11, RP11-350G24.2, TBR1, FOXI2, RP11-43P5.1, MAFA, LMX1A, TNIP3,
PSD4, CCNDBP1, GPR85, MARVELD3, SIX3, GAD2, NPFFR1, CYCSP35, SLC16A10, HAUS5, CNKSR2, SLITRK3, ERLIN2, OR7E148P, ZNF705D, LTB4R, CCNC, UCN3, AC004019.10, UBTFL11, CASZ1, HIF3A, KXD1, RP1-34L19.1, PGBD4,
STAR, C6orf132, AC008686.1, AC002429.5, FCGR3B, ZNF333, GARNL3, ERBB3, AC140725.8, FBXO48, ADPRHL1, METTL16, ZNF268, CADM2, ICA1, RP11-329N22.2, AF165138.7, IRF4, TECTB, ZNF652, HDC, RP11-69H7.2, TRIM72, ZNF414, VWA5B2,
MIA2, RP11-93O17.2, FGF8, CHRNA4, NTNG2, RP11-766F14.2, RP11-350E12.5, MS4A2, GDF7, DCP1A, AC074141.3, DNAJB5P1, FGF12, BOD1L2, SDC3, GDPGP1, DMRTB1, PGLYRP2, PPP2R2C, PAX2, STK33P1, IFNL3P1, RBBP8P1, AKR1C8, MS4A10,
RP1, RAB12, HOMER2, EYA1, SLITRK2, SCLY, MYOG, AFF2, TNFRSF25, ZSWIM1, PAX6, TMEM41A, SFTPC, DNASE1, KRTAP4-16, AC115115.4, SAMD3, DUTP4, IRGC, SLC29A4P1, RP11-558F24.2, NDRG2, CST8, GOLGA2P6, RP11-51E20.1,
OR4K5, CENPUP2, AC110754.3, IGKV3OR22-2, ERBB4, CBX1P5, RP5-964H19.2, PGAM1P11, MEP1AP4, LILRA5, RPL23AP22, RPL6P21, KLF8P1, EPO, KYNUP3, ICOS, ARK2C, ABHD17AP6, SLC12A5, SLC25A5P9, MPO, SBK3, CNR2, RP11-527L4.9, SERAC1,
CXXC4, ADNP, STARD9, XKR4, ZNF397, MEIOC, UBTFL9, LMOD2, USP27X, CACNA1A, KIAA1210, GPATCH2, LANCL3, HNRNPA1P54, RTEL1P1, MAS1, FAM110B, RP11-959F10.5, AC073055.2, LCE1B, BTBD7P1, PPARA, ACSF3, RPS6KA6, H2BC26,
SHISA6, JAKMIP2, LIPH, ETV3, SLITRK1, PRR9, AC004386.4, KLHL30, KIF3B, ADCYAP1R1, SPRR2E, TOX4, SPATA4, PPIE, RP11-628J14.1, KDM3B, ARID3A, ZYG11A, NFATC3, LLNLF-187D8.1, PCDH9, SRCIN1, MYH7B, GFRA3, FAM184B
